# dihydronicotinamide riboside quinone reductase activity

Organism: Gallus gallus
Source: Gene Ontology annotations
Aspect: molecular function
Evidence codes: IEA electronic annotation

Catalysis of the reaction: 1-(beta-D-ribofuranosyl)-1,4-dihydronicotinamide + a quinone = 1-(beta-D-ribofuranosyl)nicotinamide + a hydroquinone.

Genes annotated directly (1):
- NQO2 (NAD(P)H quinone dehydrogenase 2): enables, IEA

Identifier: GO:0001512
Synonyms: ribosyldihydronicotinamide dehydrogenase (quinone) activity
Parent terms: is a oxidoreductase activity, acting on diphenols and related substances as donors
